Organism: Rattus norvegicus
Source: Gene Ontology annotations
Aspect: biological process
Evidence codes: IBA biological aspect of ancestor; ISO sequence orthology

Genes annotated directly (4):
- Hspd1 (heat shock protein family D (Hsp60) member 1): involved in, IBA
- Hspd1l1 (heat shock protein family D (Hsp60) member 1 like 1): involved in, IBA
- Abcb10 (ATP binding cassette subfamily B member 10): involved in, ISO
- ENSRNOG00000065699: involved in, IBA

GO term: mitochondrial unfolded protein response
The series of molecular signals generated as a consequence of the presence of unfolded proteins in the mitochondrial matrix; results in transcriptional upregulation of nuclear genes encoding mitochondrial stress proteins.
Identifier: GO:0034514
Synonyms: mtUPR
Parent terms: is a cellular response to unfolded protein
